Organism: Homo sapiens
Source: ChEA3 tissue library, circulatory
Content: genes co-expressed with the factor in samples of this tissue

Co-expressed genes (300):
ZNF557 MGA SMAD4 ZNF555 ZNF451 ZNF250 TOR1AIP2 ZNF234 PTPN4 ZFX HACE1 ZYG11B GDAP2 ANGEL2 MORC3 PIK3C3 ZNF124 INPP5B LRIG2 RC3H1 ARIH1 ZNF780A ZNF568 FBXL4 FBXL20
ZNF252P TULP4 OTUD7B ZNF200 ZNF224 EPS15 RBM12B CTD-2245F17.3 ZNF765 UBR2 ZNF490 CACUL1 HAPSTR1 ZNF717 DYRK1A PALS2 ABRAXAS1 NAPG ZNF780B ZNF264 MTHFD2L MYO9A SMAD2 LIN7C RUFY2
PTBP2 ACOX1 ZNF546 STXBP4 CNOT2 MED13 ZNF570 FBXW7 TBL1XR1 CARF MCM9 ERCC6L2 EXOC8 PEX13 EXOSC6 ATL3 PAPOLG BRWD1 METTL15 ZNF562 ALG10B TMEM67 STRN3 PLEKHA5 ZNF891
AFG2A RO60 SUDS3 ZNF606 TASOR ZNF674 RLIM AGTPBP1 DCAF16 MLH3 ZNF493 GPALPP1 REST ZNF667 POLI ATAD2B ZNF611 SLC35F5 ZNF225 ZNF626 KIAA0825 NPHP3 PIAS2 TNRC6B FNIP1
TDRD3 DENND4C RP11-307A17.2 SLC60A2 SP3 POC1B RP11-113D6.10 S100PBP ASB3 ZNF788P ZNF543 ZBTB10 RBM27 ZNF623 CNTLN ATP6V0A2 ELF2 SBNO1 PTEN KANSL1L MDM4 ZDBF2 ZNF460 DCUN1D4 PPM1A
MTMR9 ZNF548 RSPRY1 ATE1 FAM227A SIKE1 ZNF382 THAP5 INSR ARID2 TTC39B ZNF621 ZNF639 CPLANE1 MCF2L2 AVL9 AGO3 TOGARAM2 SCAND2P SLC35A3 ZBTB34 FOXN2 E2F5 APPL1 ZNF440
ASPA ZBED6 ZNF527 TRIM13 ZNF813 POLK MRPL42 RNF169 PTGR3 SUZ12P1 NUGGC CSMD3 TCEANC SLX4IP TMED8 ERBIN MMS22L KIR3DX1 CROCCP3 TNKS ZNF8 RP11-214J9.1 CTDSPL2 NT5DC3 SDCCAG8
PTAR1 PPP6R3 INO80D LONP2 LINC02210 CTCFL ZNF383 GPATCH2L ZNF638 ZNF713 TAOK1 DENND6A ZNF28 DCUN1D1 ZFP90 SBF2 ACAP2 IRGQ MED17 ZNF850 TRIM38 BIRC6 ZDHHC21 DISC1 VPS13C
ZC3H6 METTL6 PDS5B CEP97 KDM5A CA5B TTBK2 ATF2 CCDC30 ZNF808 UBE3D ZBP1 RIF1 MBTD1 ADCY2 ZNF772 ZNF566 THADA ZNF587 N4BP2 ZNF652 PCCA DNAL1 VCPIP1 ZZZ3
RP11-311B14.1 PTCD3 MIB1 ZNF660 GPLD1 RP11-160A9.3 MTO1 AMY2B CCNT1 ZNF37BP TCP11L2 ZNF419 ZNF70 LIN54 C12orf60 CDKAL1 MAPKAPK5 EFCAB13 LCOR PELI2 ZNF254 RP11-252A24.2 POLR2M PDZD9 ATP7A
METTL8 DUSP19 ZNF445 PGBD4 PTPDC1 EFCAB6 ZFP30 MAP3K1 ZNF844 SCAI CLASP1 CREB1 SETX BROX KIF27 ZNF236 CEP57L1 CEP44 ZNF486 ZNF773 SEPSECS XRN1 LRCH3 TMEM106B RICTOR
ZNF529 SEC14L6 RMND5A ADGRF1 ZNF160 LCN15 ZNF347 PRR14L DPY19L1P1 ZBTB37 WHAMMP3 RFTN2 ZNF91 OTULIN CASD1 RP11-10O17.1 AC002543.2 RAPGEF6 RNF152 ZNF518B SHPRH CLASP2 ATXN3 CUL5 TOGARAM1

Transcription factor: ZNF426 (zinc finger protein 426)
